Organism: Homo sapiens
Source: ChEA3 tissue library, heart
Content: genes co-expressed with the factor in samples of this tissue

Co-expressed genes (300):
TMEM92, ARID3A, GPR87, AGBL5, SLC6A15, H3-5, TMEM200B, NODAL, PKIB, RPL31P63, CENPW, SNRPF, PCDHA1, JPT1, ERP29, SLC19A1, RAD51, DMRT3, HOXD13, RPL41, KCNK12, CMTM7, ATP12A, EME1, CORO2A,
RNF39, RPL37, NSUN5, HDAC2, MIS18A, PCDH8, RPS14, TSPAN6, TRMT112, DOC2A, TXNDC17, ARL4D, RP11-312J18.5, SUMO2, DLX3, NPC2, BASP1, RUMY4, RAD9A, PRAC1, SNRPB2, P2RY11, GATA3, FOXJ1, NUFIP1,
NKAIN4, NEUROD2, CLDN10, FGFBP1, RPS19, IGDCC3, NSUN5P2, RPS2P7, LYPD4, UBA52, MED15P9, RPS3, TMEM98, RPL36A, RP11-179A10.2, OCIAD2, DMRTA1, ANP32B, RPLP1, HNRNPA0, SPINT2, TBCA, ABT1, POLR2E, CLUL1,
SUPT3H, SNRPD1, AC133965.1, USP27X, UNC93A, RPL23AP31, EPCAM, HPCA, CIMIP2A, PITX1, PABPC3, KHSRP, DMRT1, GID8, CTB-96E2.2, CDCA4, MAGEA3, RPL31, NUDT5, ELOVL4, RPL10AP6, PROSER2, F11R, TMA16, RPS27A,
GRIN3B, STK24, RPL38, PCDHA12, ARHGEF35, CCT4, METAP2, NEUROD1, FSCN3, MEA1, FOXQ1, NUDT11, RPL23AP38, BLOC1S4, RSPH9, SYCE1L, LIMD2, TFAP2A, APOC1P1, RPA3, AC009245.3, CALY, ST13P12, CATSPERH, DMRTA2,
FGF23, TOMM22, RP11-356M20.2, PTRHD1, DLX5, PCMTD1P7, NECTIN4, BMP4, RP11-758I14.3, GATC, PSMC1P10, ARG2, CLDN19, PHLDA2, PFDN4, RPL36, RP11-630I5.1, CBARP, SELENOH, RND2, RPL27A, FOXP3, FOXF1, EIF2S2, OTX2,
RPL35A, RPL23AP57, GCC1, B3GNT4, RPS28, NAP1L1P3, RP11-290O12.1, RP11-624L12.1, LRRC75A, PRSS16, RNASEK-C17orf49, HNRNPF, TTC22, LSM6, AC005795.1, RPS7P11, CNFN, SNX6P1, NOG, RPL34, CTD-2192J16.22, RP11-468E2.2, FAM86C2P, EIF5AL1, CCDC74BP1,
SVBP, LDLRAD2, GULP1, APOC1, WNT16, GPR37, HOXA13, ERG28, FKBP1B, S1PR5, GLCCI1, RSPO2, NACA4P, TCEAL9, RPS23, SRP72, SH2D7, RAE1, RPL37A, HMGB1P5, COPG2, HS3ST3A1, GPR83, BCL11B, BRF2,
CST4, RPL18AP16, RIMS2, RPS6KA6, PPIA, DLX6, GS1-393G12.13, CAPN12, CAMLG, EGFL8, S100Z, SDR16C5, RP11-38O23.4, CENATAC, CASKIN1, PIN4, RASGEF1A, SNX22, S100A14, SEM1, SHTN1, RPL31P11, CRH, ERN2, KCNH8,
KRT18P23, MARVELD2, DEGS2, HOXB5, GGACT, EIF3F, RPSAP48, ZBED2, ENY2, PCMTD1P2, UBE2I, ATP6V1C2, RP1-292B18.1, CXCL14, MMACHC, DDTL, DPP10, BAIAP3, AP4M1, EPSTI1, RPL23AP46, KCNH5, TMEM79, RPS21, SERP1,
CPN1, PRICKLE4, DENND1A, NUDT17, C1orf56, RP11-49K24.6, TMEM97, SNRPG, AARD, RPL14, RP11-561B11.2, GTF2IRD1P1, ELOVL6, GDF3, CCDC152, RPL23AP61, MTATP8P1, CWC27, CTBP2, VSIG10L, SERPINB9, ARF3, CABP7, SLC30A8, RPL15,
YIPF2, UBE2R2, POU5F1B, XKR6, ANO7, SC22CB-1E7.1, SAE1, SMAGP, MVK, GPR37L1, RP1-296G17.3, DRC12, TMEM183A, HMGN1P38, SRC, RPL5P22, CDCA8, CNTD1, ZWILCH, BEX5, KLRG2, SMNDC1, ECEL1P2, SST, TRIM59

Transcription factor: DLX4 (distal-less homeobox 4)
